# diphthine methylesterase activity

Organism: Candida albicans SC5314
Source: Gene Ontology annotations
Aspect: molecular function
Evidence codes: IBA biological aspect of ancestor

Catalysis of the reaction: diphthine methyl ester + H2O = diphthine + H+ + methanol.

Genes annotated directly (1):
- CAALFM_C207920WA (diphthamide synthase): enables, IBA

Identifier: GO:0061685
Parent terms: is a carboxylic ester hydrolase activity
